Disease: Autonomic nervous system imbalance
Species: Homo sapiens
Database: DisGeNET, all sources
UMLS: C0262385
Class: Disease or Syndrome

Score below 0.1, mostly text-mined (11):
- ACHE (acetylcholinesterase (Yt blood group))
- AKT1 (AKT serine/threonine kinase 1)
- BCHE (butyrylcholinesterase)
- BDNF (brain derived neurotrophic factor)
- MEIS1 (Meis homeobox 1)
- NOS3 (nitric oxide synthase 3)
- NPY (neuropeptide Y)
- TRPA1 (transient receptor potential cation channel subfamily A member 1)
- ASIC3 (acid sensing ion channel subunit 3)
- GAL (galanin and GMAP prepropeptide)
- NALCN (sodium leak channel, non-selective)
